Organism: Xenopus tropicalis
Source: Gene Ontology annotations
Aspect: biological process
Evidence codes: IBA biological aspect of ancestor

Genes annotated directly (1):
- sphk2 (sphingosine kinase 2): involved in, IBA

GO term: sphinganine-1-phosphate biosynthetic process
The chemical reactions and pathways resulting in the formation of sphinganine-1-phosphate, the phosphorylated derivative of D-erythro-2-amino-1,3-octadecanediol.
Identifier: GO:0006669
Synonyms: dihydrosphingosine-1-phosphate biosynthesis; dihydrosphingosine-1-phosphate biosynthetic process; sphinganine-1-phosphate anabolism; sphinganine-1-phosphate biosynthesis; sphinganine-1-phosphate formation; sphinganine-1-phosphate synthesis
Parent terms: is a sphinganine-1-phosphate metabolic process; is a phospholipid biosynthetic process; is a sphingolipid biosynthetic process
